Organism: Rattus norvegicus
Source: Rat Genome Database disease ontology annotations
Evidence codes: ISO sequence orthology

Genes annotated directly (1):
- Dnmt3b (DNA methyltransferase 3 beta): ISO from ClinVar PMID:10588719

Further genes annotated to more specific terms (3):
- Zbtb24 (zinc finger and BTB domain containing 24)
- Cdca7 (cell division cycle associated 7)
- Hells (helicase, lymphoid specific)

Disease: immunodeficiency-centromeric instability-facial anomalies syndrome
A syndrome characterized by immunodeficiency, rearrangements in the vicinity of the centromeres of chromosomes 1, 9, and 16 and facial anomalies in most cases.
Identifier: DOID:0090007
Synonyms: centromeric instability, immunodeficiency syndrome; ICF syndrome; immunodeficiency syndrome, variable
Parent terms: is a autosomal recessive disease; is a primary immunodeficiency disease; is a Chromosome Aberrations; is a Craniofacial Abnormalities
Child terms with annotated genes: immunodeficiency-centromeric instability-facial anomalies syndrome 1 (1); immunodeficiency-centromeric instability-facial anomalies syndrome 2 (1); immunodeficiency-centromeric instability-facial anomalies syndrome 3 (1); immunodeficiency-centromeric instability-facial anomalies syndrome 4 (1)
